plasmanylethanolamine desaturase activity
Caenorhabditis elegans, Gene Ontology annotations

Catalysis of the reaction:1-(1,2-saturated alkyl)-2-acyl-sn-glycero-3-phosphoethanolamine + 2 Fe(II)-[cytochrome b5] + 2 H+ + O2 = 1-O-(1Z-alkenyl)-2-acyl-sn-glycero-3-phosphoethanolamine + 2 Fe(III)-[cytochrome b5] + 2 H2O.

Identifier: GO:0050207
Synonyms: plasmenylethanolamine desaturase activity
Parent terms: is a oxidoreductase activity, acting on paired donors, with oxidation of a pair of donors resulting in the reduction of molecular oxygen to two molecules of water
Aspect: molecular function
Evidence codes: ISS sequence or structural similarity

Genes annotated directly (1):
- tmem-189 (Lipid desaturase domain-containing protein): enables, ISS PMID:31604315
